# transition metal ion transport (GO:0000041)

Organism: Caenorhabditis elegans
Source: WormEnrichr library GO Biological Process GeneRIF Predicted zscore
Set type: genes predicted for the term from their co-expression with genes already linked to it

Genes (200):
F44F1.4, B0281.5, F36A2.2, hda-11, M151.1, math-24, EEED8.12, M162.15, F25D1.8, F54F7.10, ZC477.4, C14A6.14, fbxb-46, D1022.4, sri-17, srx-49, nhr-233, C50H11.17, vpat-1, C15B12.1, R03H10.1, F41G4.5, sdz-10, W10C8.3, slc-46A,
sru-48, C09G1.3, C24H12.7, Y5H2A.1, srbc-73, fbxc-28, C32E8.12, T02C12.4, C35D6.11, Y57A10A.14, erh-1, pkc-3, R09H10.3, fbxc-14, F22E5.20, slc-25A51, F07F6.8, str-86, hpo-37, ugt-5, C29F5.5, F29C12.6, drr-1, F13H8.11, srab-1,
abhd-12, ZK816.3, ZK637.14, T26H5.8, npl-4.1, F56A4.12, skr-10, pcm-1, fkh-3, Y57A10B.6, asp-16, srj-25, sri-51, srt-31, Y37H2C.4, fbxb-27, moc-3, pcrg-1, C45E5.3, srz-3, F14E5.7, irld-37, math-32, T01H10.11, eat-5,
srx-100, Y46G5A.7, R02F11.10, F43G9.21, F41D3.12, pes-2.2, F40G9.12, C38D9.8, fbxb-61, T23F1.2, srx-113, F19G12.11, K02E2.7, gly-13, F49H6.15, cel-1, pes-2.1, fbxb-42, C33E10.10, Y37E11AL.9, T25E12.14, C39E6.2, lrr-1, F32A11.4, F49E12.10,
C40C9.3, srz-50, Y57A10A.24, C17E7.13, R10E8.2, gtnt-15, C01B9.3, C16D9.3, Y38E10A.1, elt-7, tbx-38, arg-1, F36D1.14, C28G1.6, sdz-30, sdz-33, srh-291, Y7A5A.8, nhr-79, F14B6.3, C18F10.9, T09F5.2, Y81G3A.2, fbxb-43, Y49E10.25,
cpi-2, srz-22, fbxb-31, gadr-2, srsx-33, Y41D4B.14, C06E2.2, cyp-32B1, T06E8.2, str-190, F57E7.4, Y19D10A.11, srh-68, gldi-8, F11G11.13, srw-13, srz-36, dcn-1, grd-8, srh-297, tap-1, scrm-1, dhhc-9, pfd-3, srx-101,
F09C6.11, Y105C5A.1268, fbxb-37, srh-52, smn-1, srh-253, F07G6.5, C29F9.12, plpp-1.2, Y105C5A.26, fipr-12, Y26G10.5, gbh-1, nhr-283, hpo-41, F47G3.3, C05B5.17, T26H2.10, srx-6, Y17D7C.3, Y71F9AM.8, C32H11.16, srbc-6, F46C3.7, alfa-1,
B0310.3, cest-5.2, R193.1, sri-71, hst-1, R10E9.3, nas-16, T04A6.1, clc-26, C55A1.6, Y54F10BM.20, T13C5.6, fkh-4, srh-90, nhr-185, C25D7.9, str-233, clec-159, pgp-4, Y59H11AR.6, B0035.21, henn-1, K07E8.8, nspd-11, Y51A2B.11
